Disease: Infantile cerebral and cerebellar atrophy with postnatal progressive microcephaly
Species: Homo sapiens
Database: Orphanet rare diseases and associated genes
Description: Infantile cerebral and cerebellar atrophy with postnatal progressive microcephaly is a rare, central nervous system malformation syndrome characterized by progressive microcephaly with profound motor delay and intellectual disability, associated with hypertonia, spasticity, clonus, and seizures, with brain imaging revealing severe cerebral and cerebellar atrophy, and poor myelination.
Identifier: ORPHA:402364
Parent terms: is a Syndrome with microcephaly as a major feature

Associated genes (1):
- MED17 (mediator complex subunit 17): disease-causing germline mutation(s), PMID:20950787
